Set: Pallister-Hall syndrome
Species: Homo sapiens
Database: Enrichr library Jensen DISEASES
Set type: genes associated with a disease
Resource: http://diseases.jensenlab.org/

Genes (10):
- ZNF263 (zinc finger protein 263)
- PTCH1 (patched 1)
- MKKS (MKKS centrosomal shuttling protein)
- GLI3 (GLI family zinc finger 3)
- GAS1 (growth arrest specific 1)
- HYLS1 (HYLS1 centriolar and ciliogenesis associated)
- HCN3 (hyperpolarization activated cyclic nucleotide gated potassium channel 3)
- KIF7 (kinesin family member 7)
- SAP18 (Sin3A associated protein 18)
- KIF27 (kinesin family member 27)
